Transcription factor: TIGD7 (tigger transposable element derived 7)
Species: Homo sapiens
Database: ChEA3 tissue library, liver
Content: genes co-expressed with the factor in samples of this tissue

Co-expressed genes (300):
ZNF263, ZNF84, TRIB2, ZNF449, RBMS1, TSGA10, AC068134.10, RP4-733B9.1, UGGT1, TIA1, AC019097.7, BTN2A3P, RP11-153M7.1, RANP4, HSPB1P1, COX17P1, RP5-1068H6.1, LHX1, MARCHF7, SF3B1, ZFP2, DCAF12L2, CWC22, ZSCAN9, ZNF418,
MITD1, FMNL2, CTC-471F3.5, RP13-685P2.7, MRPL40P1, RP11-639F1.2, SAMD7, RP11-59O2.1, AC125238.3, AF003529.2, PRPF40A, AC090954.5, POLG2, HTATSF1, RP3-437C15.1, WNT16, TEKT2, RP1-52J10.9, LA16C-360H6.2, PPWD1, ALDH7A1P4, HNRNPA3P3, SUPT3H, ZNF224, KHDC4,
DCAF17, ZFP28, LSM14A, CYP4F33P, ZSCAN26, RP11-174N3.4, GPBP1, RP11-281O15.7, TRMT13, AC005517.3, PLSCR5, AC017079.3, VTI1BP3, TEX44, MAP4K4, HNRNPA3P6, ZNF235, RP11-746P2.3, DYNLT3P2, RPL6P5, XXBAC-B562F10.12, AC090286.2, NAA16, DMTF1, TIGD4,
FNBP1P1, RP11-397A15.4, CWC27, RP11-96L14.8, MKS1, TTC14, ZNF510, RP11-160N1.11, MYH3, LCE3A, RP1-203P18.1, U82670.9, SENP6, ZNF225, CTC-512J14.1, CPA1, KRT74, ZNF304, RP11-365D9.1, LRRC39, HNRNPH3, ZNF594, TSC1, DPP10, RP11-49C9.2,
ZNF354A, FATE1, ATF2, OR13Z2P, ZNF227, RPL39P3, CACNB4, PLD2, PNISR, TARBP1, ZNF75D, HP1BP3, MESTP4, ZNF234, MTMR8, ZNF300, SERINC3, AC018638.1, ZNF565, CH17-39B16.2, RP11-389C8.1, MAP3K7, ZNF391, RP1-159A19.3, SUPT7L,
SP3, FIGN, MTND4P23, RBBP6, CTD-2623N2.3, ZC3H7A, RASA1, PRDM10, ZNF419, ZNF671, TAF7, RPS7, SFSWAP, DDX5, ZNF833P, AKAP8L, NOL8, VN1R91P, ZNF767P, VPS54, SRSF7, PAIP1P1, CBFB, NBR1, RP11-40C6.2,
RP11-490K7.4, OR6B1, KRTDAP, ZRANB2, SLC25A14, BRD7, ZNF547, ZNF667, RP11-100G15.7, AC097533.1, ZNF146, GLCCI1, ZNF548, DNAJC8, RP11-1166P10.1, SOS1, RP11-777B9.5, STK36, ATP6V1G1P3, CH507-396I9.7, ARMC2, OR2C1, ZNF10, IFT172, ZNF230,
RP11-761N21.2, SLC9A6, PRP4K, RPL35AP, DCDC2C, ZNF136, PGBD1, LNPEP, HSF2, SREK1, RP11-759A9.2, RRAGB, IGFBPL1, AL109927.1, RPS3AP1, TBXT, FANCG, ZC3H11A, CUL4B, CTC-398G3.6, CDK5R1, CLK4, FBXW7, ZNF17, ZNF222,
LRRC71, ROCK2, RP11-475I24.1, ZNF738, PHC1, ZMYM3, EPC2, SNAI3, NKD1, CHD9, HMGN2P15, RP11-46H11.2, ZNF256, MYCN, ABCD1P2, SNTG1, ZSWIM3, VMA21, AC109829.1, STK17A, MEX3A, CHRND, UHRF2, TRMO, ANKZF1,
NUCLEOLINP1, AC016700.6, MTF2, CSN2, AL590762.7, THOC2, PRPF39, RP11-90D4.4, WDR6, PRKD3, KRR1P1, CTD-2027I19.2, BDP1, RP11-17G11.1, SHLD3, GARIN1A, EFCAB8, RP11-1319K7.1, RP11-195E2.2, RP1-180M12.1, MTND1P28, DYNLT2, IQCB1, CT45A11P, RPS15AP24,
WDR27, LUC7L3, IL23R, HMGN1, PMS1, ZNF484, CNEP1R1, METAP1D, PWWP2A, VN1R80P, RP11-231P20.6, ZNF841, PTCHD3P2, PAXBP1, AC009977.1, FASTKD1, DYRK1A, RP11-1415C14.3, UBN2, ZNF182, SRSF5, RP11-697E2.10, NPAS4, REV1, UBE2G1,
TSLIG2, AZIN2, MORC3, SLC7A6OS, CCNT2, TCERG1, FAM161A, RP11-58H15.3, NPIPB6, AC079781.7, CH507-9B2.9, SULT1C2, ZNF577, RBM22P4, AC138028.1, ZNF420, C16orf96, KPRP, ZNF233, DZIP3, ZIK1, MBNL3, PMAIP1, ZSWIM5, TOPORS
